ZSWIM2 (Homo sapiens): relations recorded in MSigDB transcription factor motif sets

ZSWIM2 has its expression controlled by MEIS1; MYB; TCF3.